# GOBP_REPLICATION_FORK_REVERSAL

Organism: Homo sapiens
Source: MSigDB 2026.2.Hs, GO biological process

replication fork reversal

Members (5):
CARM1, DNA2, HLTF, PARP1, ZRANB3

Exact source: GO:0071932
